C-methyltransferase activity
Bos taurus, Gene Ontology annotations

Catalysis of the transfer of a methyl group to the carbon atom of an acceptor molecule.

Identifier: GO:0008169
Parent terms: is a methyltransferase activity
Child terms with annotated genes: 2-methoxy-6-polyprenyl-1,4-benzoquinol methyltransferase activity (1); rRNA (cytosine-C5-)-methyltransferase activity (3)
Aspect: molecular function
Evidence codes: IEA electronic annotation

Genes annotated directly (1):
- TRMT2A (tRNA methyltransferase 2 homolog A): enables, IEA

Further genes annotated to more specific terms (4):
- COQ5 (coenzyme Q5, methyltransferase)
- NOP2 (NOP2 nucleolar protein)
- NSUN4 (NOP2/Sun RNA methyltransferase 4)
- NSUN5 (NOP2/Sun RNA methyltransferase 5)
